Organism: Xenopus laevis
Source: Gene Ontology annotations
Aspect: biological process
Evidence codes: IEA electronic annotation; ISS sequence or structural similarity

Genes annotated directly (2):
- dhx9.L (DEAH-box helicase 9 L homeolog): acts upstream of or within, ISS
- lrwd1.L (leucine-rich repeats and WD repeat domain containing 1 L homeolog): acts upstream of or within, ISS

Genes annotated directly: acts upstream of or within, IEA (24):
morf4l1.S hat1.L uhrf1.S hells.L dnmt1.L npm2.L ring1.S npm2.S cabin1.L hira.S ring1.L suz12.L hira.L rnf8.L pcgf2.L pcgf2.S dek.L msl3.L morf4l1.L asf1b.L suz12.S babam2.L hat1.S asf1a.L

Further genes annotated to more specific terms (126):
- actl6a.S (actin like 6A S homeolog)
- alkbh1.L (alkB homolog 1, histone H2A dioxygenase L homeolog)
- arid1b.L (AT-rich interaction domain 1B L homeolog)
- arid1b.S (AT-rich interaction domain 1B S homeolog)
- atrx.L
- babam1.L (BRISC and BRCA1 A complex member 1 L homeolog)
- baz1a.L (bromodomain adjacent to zinc finger domain 1A L homeolog)
- baz1a.S (bromodomain adjacent to zinc finger domain 1A S homeolog)
- baz1b.L (bromodomain adjacent to zinc finger domain 1B L homeolog)
- baz1b.S (bromodomain adjacent to zinc finger domain 1B S homeolog)
- baz2a.L (bromodomain adjacent to zinc finger domain 2A L homeolog)
- bend3.L (BEN domain containing 3 L homeolog)
- bend3.S (BEN domain containing 3 S homeolog)
- bmi1.L (BMI1 proto-oncogene, polycomb ring finger L homeolog)
- bmi1.S (BMI1 proto-oncogene, polycomb ring finger S homeolog)
- bptf.L (bromodomain PHD finger transcription factor L homeolog)
- bptf.S (bromodomain PHD finger transcription factor S homeolog)
- brcc3.L (BRCA1/BRCA2-containing complex subunit 3 L homeolog)
- cecr2.S (CECR2, histone acetyl-lysine reader S homeolog)
- cenpn.L (centromere protein N L homeolog)
- cenpn.S (centromere protein N S homeolog)
- cenpp.L (centromere protein P L homeolog)
- chaf1a.L
- chaf1a.S
- chaf1b.L
- chd3.L (chromodomain helicase DNA binding protein 3 L homeolog)
- chd4.L (chromodomain helicase DNA binding protein 4 L homeolog)
- chd4.S (chromodomain helicase DNA binding protein 4 S homeolog)
- chd8.L (chromodomain helicase DNA binding protein 8 L homeolog)
- chd8.S (chromodomain helicase DNA binding protein 8 S homeolog)
- chek1.S (checkpoint kinase 1 S homeolog)
- ctps1.L (CTP synthase 1 L homeolog)
- ctps1.S (CTP synthase 1 S homeolog)
- ddx21.L (DEAD-box helicase 21 L homeolog)
- ddx21.S (DEAD-box helicase 21 S homeolog)
- ddx4.L (DEAD-box helicase 4 L homeolog)
- dmap1.L (DNA methyltransferase 1 associated protein 1 L homeolog)
- dnmt1.S (DNA methyltransferase 1 S homeolog)
- ezh1.L (enhancer of zeste 1 polycomb repressive complex 2 subunit L homeolog)
- ezh1.S (enhancer of zeste 1 polycomb repressive complex 2 subunit S homeolog)
- ezh2.L (enhancer of zeste 2 polycomb repressive complex 2 subunit L homeolog)
- ezh2.S (enhancer of zeste 2 polycomb repressive complex 2 subunit S homeolog)
- h1-0.L (H1.0 linker histone L homeolog)
- h1-0.S (H1.0 linker histone S homeolog)
- h1-10.S (H1.10 linker histone S homeolog)
- h1-6.L (H1.6 linker histone, cluster member L homeolog)
- h1-8.L (H1.8 linker histone L homeolog)
- h1-8.S (H1.8 linker histone S homeolog)
- h2axl.S (H2AX variant histone like S homeolog)
- h2bc11.S (H2B clustered histone 11 S homeolog)
- h3c14.L (H3 clustered histone 14 L homeolog)
- h4c1.L (H4 clustered histone 1 L homeolog)
- ing3.L (inhibitor of growth family member 3 L homeolog)
- ing3.S (inhibitor of growth family member 3 S homeolog)
- ino80.L (INO80 complex ATPase subunit L homeolog)
- ino80b.S (INO80 complex subunit B S homeolog)
- ino80e.L (INO80 complex subunit E L homeolog)
- ino80e.S (INO80 complex subunit E S homeolog)
- kat2b.S (K(lysine) acetyltransferase 2B S homeolog)
- kat6a.S (K(lysine) acetyltransferase 6A S homeolog)
- kat7.L (lysine acetyltransferase 7 L homeolog)
- kdm1a.L (lysine (K)-specific demethylase 1A L homeolog)
- kdm1b.L (lysine (K)-specific demethylase 1B L homeolog)
- kdm5a.L (lysine demethylase 5A L homeolog)
- loxl2.L (lysyl oxidase like 2 L homeolog)
- macroh2a1.L (macroH2A.1 histoneL homeolog)
- macroh2a2.L (macroH2A.2 histone L homeolog)
- macroh2a2.S (macroH2A.2 histone S homeolog)
- mecp2.S (methyl-CpG binding protein 2 S homeolog)
- mier1.L (mesoderm induction early response 1, transcriptional regulator L homeolog)
- mre11.L (MRE11 homolog, double strand break repair nuclease L homeolog)
- mysm1.L (Myb like, SWIRM and MPN domains 1 L homeolog)
- nap1l1.L (nucleosome assembly protein 1 like 1 L homeolog)
- nap1l1.S (nucleosome assembly protein 1 like 1 S homeolog)
- nap1l4.S (nucleosome assembly protein 1like 4 S homeolog)
- nbn.L (nibrin L homeolog)
- nipbl.L (NIPBL, cohesin loading factor L homeolog)
- nipbl.S (NIPBL, cohesin loading factor S homeolog)
- pcgf1.L (polycomb group ring finger 1 L homeolog)
- prmt7.L (protein arginine methyltransferase 7 L homeolog)
- psme4.L (proteasome activator subunit 4 L homeolog)
- pwwp2a.S (PWWP domain containing 2A S homeolog)
- rad50.L (RAD50 homolog, double strand break repair protein L homeolog)
- rad50.S (RAD50 homolog, double strand break repair protein S homeolog)
- rbbp4.L (retinoblastoma binding protein 4 L homeolog)
- rbbp4.S (retinoblastoma binding protein 4 S homeolog)
- rnf168.L (ring finger protein 168, E3 ubiquitin protein ligase L homeolog)
- rnf8.S (ring finger protein 8, E3 ubiquitin protein ligase S homeolog)
- satb1.L (SATB homeobox 1 L homeolog)
- satb1.S (SATB homeobox 1 S homeolog)
- satb2.S (SATB homeobox 2 S homeolog)
- set.L (SET nuclear proto-oncogene L homeolog)
- set.S (SET nuclear proto-oncogene S homeolog)
- setdb1.L (SET domain bifurcated 1 L homeolog)
- setdb1.S (SET domain bifurcated 1 S homeolog)
- shprh.S (SNF2 histone linker PHD RING helicase, E3 ubiquitin protein ligase S homeolog)
- sirt7.L (sirtuin 7 L homeolog)
- smarca2.L
- smarca2.S
- smarca4.L
- smarca4.S
- smarca5.L
- smarca5.S
- smarcb1.L
- smarcb1.S
- smyd5.L (SMYD family member 5 L homeolog)
- spty2d1.S
- supt4h1.L (SPT4 homolog, DSIF elongation factor subunit L homeolog)
- supt6h.L (SPT6 homolog, histone chaperone L homeolog)
- suv39h1.L (suppressor of variegation 3-9 homolog 1 L homeolog)
- tasor.L (transcription activation suppressor L homeolog)
- tasor.S (transcription activation suppressor S homeolog)
- tdg.S (thymine DNA glycosylase S homeolog)
- tdrd5.L (tudor domain containing 5 L homeolog)
- tet2.L (tet methylcytosine dioxygenase 2 L homeolog)
- tet2.S (tet methylcytosine dioxygenase 2 S homeolog)
- tet3.L (tet methylcytosine dioxygenase 3 L homeolog)
- tet3.S (tet methylcytosine dioxygenase 3 S homeolog)
- top1.L (DNA topoisomerase I gene 1 L homeolog)
- trim37.L (tripartite motif containing 37 L homeolog)
- trim37.S (tripartite motif containing 37 S homeolog)
- tspyl2.L (TSPY-like 2 L homeolog)
- tspyl2.S (TSPY-like 2 S homeolog)
- vps72.L (vacuolar protein sorting 72 homolog L homeolog)
- XB5900552.L (histone H1B L homeolog)
- znhit1.S (zinc finger, HIT-type containing 1 S homeolog)

GO term: chromatin organization
The assembly or remodeling of chromatin composed of DNA complexed with histones, other associated proteins, and sometimes RNA.
Identifier: GO:0006325
Synonyms: chromatin organisation; establishment of chromatin architecture; establishment or maintenance of chromatin architecture
Parent terms: is a cellular component organization
Child terms with annotated genes: nucleosome assembly (20); DNA replication-dependent chromatin assembly (8); chromatin remodeling (122); CENP-A containing chromatin assembly (3); sperm DNA condensation (3); heterochromatin organization (18); chromatin looping (2); chromosomal DNA methylation maintenance following DNA replication (3); nucleolar chromatin organization (3)
